Pathway: Azathioprine Action Pathway
Species: Rattus norvegicus
Database: SMPDB, Enrichment Map gene sets
Identifier: SMP0000427
Note: members projected from human orthologs

Genes (43):
- Abcc4 (ATP binding cassette subfamily C member 4)
- Abcc5 (ATP binding cassette subfamily C member 5)
- Ada (adenosine deaminase)
- Adcy2 (adenylate cyclase 2)
- Adk (adenosine kinase)
- Adsl (adenylosuccinate lyase)
- Adss2 (adenylosuccinate synthase 2)
- Ampd1 (adenosine monophosphate deaminase 1)
- Aox1 (aldehyde oxidase 1)
- Aprt (adenine phosphoribosyl transferase)
- Atad1 (ATPase family, AAA domain containing 1)
- Atic (5-aminoimidazole-4-carboxamide ribonucleotide formyltransferase/IMP cyclohydrolase)
- Dguok (deoxyguanosine kinase)
- Entpd5 (ectonucleoside triphosphate diphosphohydrolase 5)
- Entpd8 (ectonucleoside triphosphate diphosphohydrolase 8)
- Gart (phosphoribosylglycinamide formyltransferase, phosphoribosylglycinamide synthetase, phosphoribosylaminoimidazole synthetase)
- Gda (guanine deaminase)
- Gmpr (guanosine monophosphate reductase)
- Gmps (guanosine monophosphate synthase)
- Gucy1a2 (guanylate cyclase 1 soluble subunit alpha 2)
- Gucy1b1 (guanylate cyclase 1 soluble subunit beta 1)
- Guk1 (guanylate kinase 1)
- Hprt1 (hypoxanthine phosphoribosyltransferase 1)
- Impdh1 (inosine monophosphate dehydrogenase 1)
- Itpa (inosine triphosphatase)
- Nme6 (NME/NM23 nucleoside diphosphate kinase 6)
- Nudt2 (nudix hydrolase 2)
- Nudt5 (nudix hydrolase 5)
- Paics (phosphoribosylaminoimidazole carboxylase and phosphoribosylaminoimidazolesuccinocarboxamide synthase)
- Pde10a (phosphodiesterase 10A)
- Pde4d (phosphodiesterase 4D)
- Pfas (phosphoribosylformylglycinamidine synthase)
- Pnp (purine nucleoside phosphorylase)
- Ppat (phosphoribosyl pyrophosphate amidotransferase)
- Prps1l1 (phosphoribosyl pyrophosphate synthetase 1-like 1)
- Rac1 (Rac family small GTPase 1)
- Rrm2 (ribonucleotide reductase regulatory subunit M2)
- Slc28a3 (solute carrier family 28 member 3)
- Slc29a1 (solute carrier family 29 member 1)
- Slc29a2 (solute carrier family 29 member 2)
- Tpmt (thiopurine S-methyltransferase)
- Txn1 (thioredoxin 1)
- Xdh (xanthine dehydrogenase)
